# SKI II

Organism: Homo sapiens
Source: Probes & Drugs

Targets (18):
- ALOX15 (arachidonate 15-lipoxygenase): biochemical pActivity 5.0
- ALOX5 (arachidonate 5-lipoxygenase): biochemical pActivity 6.84
- CYP3A4 (cytochrome P450 family 3 subfamily A member 4): biochemical pActivity 4.6
- DEGS1 (delta 4-desaturase, sphingolipid 1): inhibitor; biochemical pActivity 6.52
- KMT2A (lysine methyltransferase 2A): biochemical pActivity 5.15
- LEF: biochemical pActivity 5.0
- MAP4K4 (mitogen-activated protein kinase kinase kinase kinase 4): biochemical pActivity 6.0
- MAPK1 (mitogen-activated protein kinase 1): biochemical pActivity 4.5
- MAPKAPK2 (MAPK activated protein kinase 2): biochemical pActivity 5.1
- MAPT (microtubule associated protein tau): biochemical pActivity 5.4
- MEN1 (menin 1): biochemical pActivity 5.15
- MINK1 (misshapen like kinase 1): biochemical pActivity 5.6
- PIM3 (Pim-3 proto-oncogene, serine/threonine kinase): biochemical pActivity 5.5
- RORC (RAR related orphan receptor C): biochemical pActivity 4.85
- SPHK1 (sphingosine kinase 1): inhibitor; biochemical pActivity 5.55; cellular pActivity 4.8
- SPHK2 (sphingosine kinase 2): inhibitor; biochemical pActivity 5.1; cellular pActivity 4.3
- TSHR (thyroid stimulating hormone receptor): biochemical pActivity 4.8
- VCP (valosin containing protein): biochemical pActivity 7.16
